# MMV020651

Organism: Homo sapiens
Source: Probes & Drugs

Targets (8):
- ALDH1A1 (aldehyde dehydrogenase 1 family member A1): biochemical pActivity 4.4
- AMPC: biochemical pActivity 5.5
- HPGD (15-hydroxyprostaglandin dehydrogenase): biochemical pActivity 4.5
- HTT (huntingtin): biochemical pActivity 4.75
- KDM4E (lysine demethylase 4E): biochemical pActivity 4.55
- LMNA (lamin A/C): biochemical pActivity 4.85
- MAPT (microtubule associated protein tau): biochemical pActivity 4.7
- POLB (DNA polymerase beta): biochemical pActivity 4.05
